# Golgi to plasma membrane transport

Organism: Aspergillus nidulans FGSC A4
Source: Gene Ontology annotations
Aspect: biological process
Evidence codes: IBA biological aspect of ancestor; IEA electronic annotation

The directed movement of substances from the Golgi to the plasma membrane in transport vesicles that move from the trans-Golgi network to the plasma membrane. Golgi to plasma membrane transport precedes exocytosis.

Genes annotated directly (7):
- ANIA_08710 (putative chitin biosynthesis protein (Chs5)): involved in, IBA; IEA
- exo84: involved in, IBA
- ANIA_00462 (GTP-Rho binding exocyst subunit SEC3): involved in, IBA
- ANIA_06493 (Rab GTPase-binding exocyst subunit SEC15): involved in, IEA
- ANIA_04890 (putative SNARE-dependent exocytosis protein (Sro7)): involved in, IBA
- ANIA_03122 (ChAPs family protein): involved in, IBA; IEA
- ANIA_11007 (exocyst subunit SEC8): involved in, IEA

Further genes annotated to more specific terms (7):
ANIA_00634, ANIA_02222, ANIA_03098, ANIA_05705, ANIA_05912, ANIA_10404, sfh5

Identifier: GO:0006893
Synonyms: Golgi to plasma membrane vesicle-mediated transport
Parent terms: is a post-Golgi vesicle-mediated transport; is a vesicle-mediated transport to the plasma membrane
Child terms with annotated genes: Golgi to plasma membrane protein transport (8)
